# Lymph Node-stromal Cell

Organism: Homo sapiens
Source: Enrichr library Tabula Sapiens
Set type: marker genes of a cell type
Resource: https://tabula-sapiens-portal.ds.czbiohub.org/

Genes (100):
C1S RPLP1 CXCL14 GPX3 RPL19 LUM RPS25 RPL18A EIF1 APOD RPS28 RPL5 MT-CO3 MT2A RPS18 RPL9 RPS4X RPL37 RPL8 MGP RPL39 FTH1 RPS27A IGFBP5 ZFP36
RPS6 RPL6 MGST1 TMSB10 RPLP0 TIMP3 MT-ND3 IGFBP7 RPL13A RPS23 EEF1A1 MT-ND2 FAU RPS11 MT-CO2 RPL37A RPS9 RPL3 GSN RPS14 CEBPD CST3 ACTG1 MT-ND4 SERPING1
COL6A1 RACK1 SPARCL1 MT-ND1 RPS7 RPS19 TPT1 RPLP2 S100A6 MT-ATP6 RPL35A DCN RPL32 RPS24 MT-CYB RPS2 RPL12 RPS13 RPS3A APOE RPS15A RPL29 FTL RPS3 TMSB4X
IFITM3 RPS15 COL6A2 C1R RPL7A JUN RPL36 RPS27 TXNIP RPL35 MT1X ADH1B RPS8 RPL18 RPL41 RPL14 RPL34 FOS RPL15 RPL11 VIM MT-CO1 PLA2G2A RPL30 RPL28
